growth hormone secreting pituitary adenoma 2
Rattus norvegicus, Alliance of Genome Resources disease annotations

A growth hormone secreting pituitary adenoma characterized by adult-onset sporadic acromegaly and somatic somatotropinoma that has material basis in mutation in the GPR101 gene on chromosome Xq26.3.

Identifier: DOID:0112007
Synonyms: ACROMEGALY DUE TO PITUITARY ADENOMA 2; GH-secreting pituitary adenoma 2; GPR101-RELATED CONDITION; PAGH2; PITA2; X-linked acromegaly
Parent terms: is a growth hormone secreting pituitary adenoma
Evidence codes: IEA electronic annotation

Associated genes (1):
- Gpr101 (G protein-coupled receptor 101): implicated via orthology, IEA based on GPR101 (Hsa)
